KMT2B (lysine methyltransferase 2B)
Homo sapiens, TransmiR v3, ChIP-seq

Level 1: binding at a predicted promoter (290):
hsa-let-7e, hsa-mir-10392, hsa-mir-10393, hsa-mir-10396a, hsa-mir-10397, hsa-mir-10398, hsa-mir-10399, hsa-mir-10401, hsa-mir-10522, hsa-mir-10a, hsa-mir-1179, hsa-mir-1184-1, hsa-mir-1184-2, hsa-mir-1184-3, hsa-mir-1205, hsa-mir-1206, hsa-mir-1207, hsa-mir-12114, hsa-mir-12115, hsa-mir-12119, hsa-mir-12122, hsa-mir-12124, hsa-mir-12127, hsa-mir-12130, hsa-mir-12132,
hsa-mir-12133, hsa-mir-12135, hsa-mir-12136, hsa-mir-1225, hsa-mir-1227, hsa-mir-1234, hsa-mir-1238, hsa-mir-1243, hsa-mir-1249, hsa-mir-1255b-2, hsa-mir-125a, hsa-mir-1260b, hsa-mir-1271, hsa-mir-1276, hsa-mir-1284, hsa-mir-129-2, hsa-mir-1302-10, hsa-mir-1302-2, hsa-mir-1302-3, hsa-mir-1302-9, hsa-mir-1303, hsa-mir-132, hsa-mir-139, hsa-mir-141, hsa-mir-146b,
hsa-mir-153-1, hsa-mir-1538, hsa-mir-17, hsa-mir-181a-2, hsa-mir-181b-2, hsa-mir-1843, hsa-mir-18a, hsa-mir-190a, hsa-mir-191, hsa-mir-196b, hsa-mir-197, hsa-mir-1976, hsa-mir-19a, hsa-mir-19b-1, hsa-mir-200c, hsa-mir-203b, hsa-mir-20a, hsa-mir-21, hsa-mir-211, hsa-mir-2115, hsa-mir-212, hsa-mir-219a-1, hsa-mir-223, hsa-mir-2355, hsa-mir-23a,
hsa-mir-24-2, hsa-mir-2467, hsa-mir-27a, hsa-mir-3064, hsa-mir-3124, hsa-mir-3134, hsa-mir-3143, hsa-mir-3145, hsa-mir-3155a, hsa-mir-3166, hsa-mir-3180-1, hsa-mir-3180-2, hsa-mir-3180-3, hsa-mir-3180-4, hsa-mir-3180-5, hsa-mir-3182, hsa-mir-3184, hsa-mir-3188, hsa-mir-3190, hsa-mir-3193, hsa-mir-3194, hsa-mir-3195, hsa-mir-3197, hsa-mir-3198-2, hsa-mir-3199-1,
hsa-mir-3202-1, hsa-mir-320b-1, hsa-mir-320e, hsa-mir-326, hsa-mir-339, hsa-mir-33b, hsa-mir-342, hsa-mir-34a, hsa-mir-3529, hsa-mir-3610, hsa-mir-3648-1, hsa-mir-3648-2, hsa-mir-3650, hsa-mir-3661, hsa-mir-3675, hsa-mir-3678, hsa-mir-3680-2, hsa-mir-3714, hsa-mir-3913-1, hsa-mir-3913-2, hsa-mir-3915, hsa-mir-3919, hsa-mir-3921, hsa-mir-3927, hsa-mir-3928,
hsa-mir-422a, hsa-mir-425, hsa-mir-4256, hsa-mir-4258, hsa-mir-4260, hsa-mir-4285, hsa-mir-4304, hsa-mir-4322, hsa-mir-4323, hsa-mir-4420, hsa-mir-4425, hsa-mir-4437, hsa-mir-4440, hsa-mir-4441, hsa-mir-4442, hsa-mir-4446, hsa-mir-4457, hsa-mir-4464, hsa-mir-4466, hsa-mir-4473, hsa-mir-4474, hsa-mir-4476, hsa-mir-4477a, hsa-mir-4479, hsa-mir-4486,
hsa-mir-449a, hsa-mir-449b, hsa-mir-449c, hsa-mir-4505, hsa-mir-4513, hsa-mir-4514, hsa-mir-4518, hsa-mir-4520-2, hsa-mir-4521, hsa-mir-4522, hsa-mir-4530, hsa-mir-4540, hsa-mir-4632, hsa-mir-4635, hsa-mir-4638, hsa-mir-4648, hsa-mir-4660, hsa-mir-4669, hsa-mir-4671, hsa-mir-4672, hsa-mir-4678, hsa-mir-4680, hsa-mir-4681, hsa-mir-4683, hsa-mir-4712,
hsa-mir-4713, hsa-mir-4714, hsa-mir-4716, hsa-mir-4726, hsa-mir-4728, hsa-mir-4734, hsa-mir-4736, hsa-mir-4737, hsa-mir-4746, hsa-mir-4747, hsa-mir-4757, hsa-mir-4760, hsa-mir-4767, hsa-mir-4784, hsa-mir-4785, hsa-mir-4793, hsa-mir-4794, hsa-mir-4796, hsa-mir-4802, hsa-mir-5004, hsa-mir-5047, hsa-mir-5087, hsa-mir-5088, hsa-mir-5092, hsa-mir-5186,
hsa-mir-5188, hsa-mir-5196, hsa-mir-548ak, hsa-mir-548au, hsa-mir-548ay, hsa-mir-548f-3, hsa-mir-548f-5, hsa-mir-548h-2, hsa-mir-548s, hsa-mir-548v, hsa-mir-5584, hsa-mir-563, hsa-mir-568, hsa-mir-5684, hsa-mir-5692c-2, hsa-mir-5693, hsa-mir-5696, hsa-mir-5703, hsa-mir-5787, hsa-mir-598, hsa-mir-603, hsa-mir-604, hsa-mir-606, hsa-mir-6073, hsa-mir-6077,
hsa-mir-6089-1, hsa-mir-6090, hsa-mir-6129, hsa-mir-6131, hsa-mir-617, hsa-mir-618, hsa-mir-619, hsa-mir-640, hsa-mir-642b, hsa-mir-651, hsa-mir-6511a-2, hsa-mir-6511b-1, hsa-mir-6529, hsa-mir-661, hsa-mir-663a, hsa-mir-670, hsa-mir-6716, hsa-mir-6717, hsa-mir-6721, hsa-mir-6724-1, hsa-mir-6724-3, hsa-mir-6746, hsa-mir-6752, hsa-mir-6753, hsa-mir-6754,
hsa-mir-6763, hsa-mir-6764, hsa-mir-6770-2, hsa-mir-6776, hsa-mir-6777, hsa-mir-6789, hsa-mir-6796, hsa-mir-6813, hsa-mir-6819, hsa-mir-6821, hsa-mir-6823, hsa-mir-6833, hsa-mir-6859-2, hsa-mir-6880, hsa-mir-6891, hsa-mir-7-2, hsa-mir-7-3, hsa-mir-7112, hsa-mir-718, hsa-mir-760, hsa-mir-7705, hsa-mir-7706, hsa-mir-7845, hsa-mir-7846, hsa-mir-8057,
hsa-mir-8058, hsa-mir-8076, hsa-mir-8078, hsa-mir-8082, hsa-mir-9-2, hsa-mir-9-3, hsa-mir-92a-1, hsa-mir-938, hsa-mir-9718, hsa-mir-9851, hsa-mir-9898, hsa-mir-9899, hsa-mir-9903, hsa-mir-9986, hsa-mir-99b

Level 2: binding at a promoter supported by high-throughput data (570):
hsa-let-7a-1, hsa-let-7d, hsa-let-7f-1, hsa-let-7g, hsa-let-7i, hsa-mir-101-1, hsa-mir-101-2, hsa-mir-103a-1, hsa-mir-103a-2, hsa-mir-106b, hsa-mir-107, hsa-mir-1178, hsa-mir-1180, hsa-mir-1181, hsa-mir-1182, hsa-mir-1183, hsa-mir-1204, hsa-mir-1226, hsa-mir-1233-1, hsa-mir-1233-2, hsa-mir-1236, hsa-mir-1244-1, hsa-mir-1248, hsa-mir-1253, hsa-mir-1254-1,
hsa-mir-1255a, hsa-mir-1256, hsa-mir-1258, hsa-mir-1262, hsa-mir-1266, hsa-mir-1268b, hsa-mir-1273c, hsa-mir-1273d, hsa-mir-1273f, hsa-mir-1273g, hsa-mir-1277, hsa-mir-1278, hsa-mir-128-1, hsa-mir-1281, hsa-mir-1285-1, hsa-mir-1288, hsa-mir-1289-1, hsa-mir-1290, hsa-mir-1291, hsa-mir-1292, hsa-mir-1293, hsa-mir-1294, hsa-mir-1296, hsa-mir-1301, hsa-mir-1302-11,
hsa-mir-1302-4, hsa-mir-1304, hsa-mir-1305, hsa-mir-1306, hsa-mir-1307, hsa-mir-1322, hsa-mir-1343, hsa-mir-140, hsa-mir-142, hsa-mir-151a, hsa-mir-1537, hsa-mir-1539, hsa-mir-155, hsa-mir-15a, hsa-mir-15b, hsa-mir-16-1, hsa-mir-16-2, hsa-mir-1825, hsa-mir-186, hsa-mir-1908, hsa-mir-1909, hsa-mir-1913, hsa-mir-1914, hsa-mir-1915, hsa-mir-193a,
hsa-mir-196a-2, hsa-mir-198, hsa-mir-199b, hsa-mir-203a, hsa-mir-210, hsa-mir-2110, hsa-mir-2116, hsa-mir-218-1, hsa-mir-2276, hsa-mir-2277, hsa-mir-2278, hsa-mir-23b, hsa-mir-24-1, hsa-mir-25, hsa-mir-26b, hsa-mir-27b, hsa-mir-28, hsa-mir-2861, hsa-mir-2909, hsa-mir-29b-2, hsa-mir-29c, hsa-mir-301a, hsa-mir-30a, hsa-mir-30b, hsa-mir-30c-1,
hsa-mir-30c-2, hsa-mir-30d, hsa-mir-30e, hsa-mir-31, hsa-mir-3115, hsa-mir-3116-1, hsa-mir-3120, hsa-mir-3121, hsa-mir-3122, hsa-mir-3125, hsa-mir-3126, hsa-mir-3128, hsa-mir-3130-2, hsa-mir-3133, hsa-mir-3135a, hsa-mir-3136, hsa-mir-3137, hsa-mir-3139, hsa-mir-3140, hsa-mir-3144, hsa-mir-3146, hsa-mir-3150a, hsa-mir-3153, hsa-mir-3154, hsa-mir-3157,
hsa-mir-3158-1, hsa-mir-3160-1, hsa-mir-3161, hsa-mir-3162, hsa-mir-3165, hsa-mir-3173, hsa-mir-3179-1, hsa-mir-3179-4, hsa-mir-3181, hsa-mir-3192, hsa-mir-3199-2, hsa-mir-32, hsa-mir-320b-2, hsa-mir-324, hsa-mir-33a, hsa-mir-340, hsa-mir-3605, hsa-mir-3607, hsa-mir-3609, hsa-mir-361, hsa-mir-3611, hsa-mir-3613, hsa-mir-3614, hsa-mir-3618, hsa-mir-3651,
hsa-mir-3652, hsa-mir-3653, hsa-mir-3654, hsa-mir-3655, hsa-mir-3656, hsa-mir-3657, hsa-mir-3658, hsa-mir-365b, hsa-mir-3662, hsa-mir-3666, hsa-mir-3671, hsa-mir-3677, hsa-mir-3679, hsa-mir-3680-1, hsa-mir-3684, hsa-mir-3688-2, hsa-mir-3691, hsa-mir-3692, hsa-mir-378a, hsa-mir-378d-2, hsa-mir-378e, hsa-mir-378g, hsa-mir-378j, hsa-mir-3909, hsa-mir-3916,
hsa-mir-3922, hsa-mir-3926-1, hsa-mir-3936, hsa-mir-3939, hsa-mir-3941, hsa-mir-3942, hsa-mir-3960, hsa-mir-3973, hsa-mir-3978, hsa-mir-423, hsa-mir-4259, hsa-mir-4263, hsa-mir-4274, hsa-mir-4292, hsa-mir-4295, hsa-mir-4296, hsa-mir-4297, hsa-mir-4306, hsa-mir-4308, hsa-mir-4315-1, hsa-mir-4315-2, hsa-mir-4317, hsa-mir-4326, hsa-mir-4421, hsa-mir-4422,
hsa-mir-4423, hsa-mir-4424, hsa-mir-4434, hsa-mir-4438, hsa-mir-4444-1, hsa-mir-4448, hsa-mir-4449, hsa-mir-4451, hsa-mir-4452, hsa-mir-4453, hsa-mir-4458, hsa-mir-4459, hsa-mir-4467, hsa-mir-4469, hsa-mir-4470, hsa-mir-4480, hsa-mir-4482, hsa-mir-4485, hsa-mir-4498, hsa-mir-4499, hsa-mir-4503, hsa-mir-4504, hsa-mir-4506, hsa-mir-4511, hsa-mir-4512,
hsa-mir-4515, hsa-mir-4523, hsa-mir-454, hsa-mir-455, hsa-mir-4633, hsa-mir-4637, hsa-mir-4639, hsa-mir-4642, hsa-mir-4644, hsa-mir-4646, hsa-mir-4647, hsa-mir-4651, hsa-mir-4653, hsa-mir-4654, hsa-mir-4655, hsa-mir-4657, hsa-mir-4658, hsa-mir-4659a, hsa-mir-4663, hsa-mir-4664, hsa-mir-4665, hsa-mir-4666a, hsa-mir-4667, hsa-mir-4668, hsa-mir-4676,
hsa-mir-4677, hsa-mir-4684, hsa-mir-4687, hsa-mir-4688, hsa-mir-4695, hsa-mir-4698, hsa-mir-4700, hsa-mir-4706, hsa-mir-4707, hsa-mir-4709, hsa-mir-4720, hsa-mir-4721, hsa-mir-4722, hsa-mir-4723, hsa-mir-4724, hsa-mir-4725, hsa-mir-4727, hsa-mir-4729, hsa-mir-4730, hsa-mir-4738, hsa-mir-4741, hsa-mir-4742, hsa-mir-4744, hsa-mir-4748, hsa-mir-4749,
hsa-mir-4750, hsa-mir-4753, hsa-mir-4755, hsa-mir-4762, hsa-mir-4765, hsa-mir-4766, hsa-mir-4771-2, hsa-mir-4774, hsa-mir-4775, hsa-mir-4777, hsa-mir-4779, hsa-mir-4781, hsa-mir-4782, hsa-mir-4786, hsa-mir-4795, hsa-mir-4797, hsa-mir-4798, hsa-mir-4799, hsa-mir-4804, hsa-mir-484, hsa-mir-491, hsa-mir-4999, hsa-mir-499a, hsa-mir-5000, hsa-mir-5001,
hsa-mir-5006, hsa-mir-5009, hsa-mir-5010, hsa-mir-505, hsa-mir-5089, hsa-mir-5090, hsa-mir-5091, hsa-mir-5094, hsa-mir-5095, hsa-mir-5096, hsa-mir-5192, hsa-mir-5194, hsa-mir-544b, hsa-mir-548a-3, hsa-mir-548aa-2, hsa-mir-548ac, hsa-mir-548al, hsa-mir-548an, hsa-mir-548aq, hsa-mir-548ar, hsa-mir-548at, hsa-mir-548aw, hsa-mir-548b, hsa-mir-548c, hsa-mir-548d-1,
hsa-mir-548e, hsa-mir-548j, hsa-mir-548k, hsa-mir-548l, hsa-mir-548n, hsa-mir-548o-2, hsa-mir-548t, hsa-mir-548u, hsa-mir-550a-1, hsa-mir-550a-2, hsa-mir-550a-3, hsa-mir-551b, hsa-mir-553, hsa-mir-554, hsa-mir-555, hsa-mir-556, hsa-mir-558, hsa-mir-5581, hsa-mir-5582, hsa-mir-5585, hsa-mir-5588, hsa-mir-559, hsa-mir-561, hsa-mir-562, hsa-mir-564,
hsa-mir-567, hsa-mir-5687, hsa-mir-569, hsa-mir-5690, hsa-mir-5697, hsa-mir-5706, hsa-mir-571, hsa-mir-574, hsa-mir-575, hsa-mir-576, hsa-mir-577, hsa-mir-578, hsa-mir-579, hsa-mir-580, hsa-mir-581, hsa-mir-582, hsa-mir-583, hsa-mir-584, hsa-mir-586, hsa-mir-588, hsa-mir-589, hsa-mir-590, hsa-mir-591, hsa-mir-593, hsa-mir-597,
hsa-mir-600, hsa-mir-601, hsa-mir-607, hsa-mir-6070, hsa-mir-6075, hsa-mir-6079, hsa-mir-6081, hsa-mir-6084, hsa-mir-609, hsa-mir-611, hsa-mir-6125, hsa-mir-613, hsa-mir-6132, hsa-mir-6133, hsa-mir-614, hsa-mir-616, hsa-mir-620, hsa-mir-621, hsa-mir-623, hsa-mir-624, hsa-mir-625, hsa-mir-626, hsa-mir-627, hsa-mir-628, hsa-mir-630,
hsa-mir-632, hsa-mir-634, hsa-mir-636, hsa-mir-638, hsa-mir-641, hsa-mir-643, hsa-mir-644a, hsa-mir-647, hsa-mir-648, hsa-mir-6500, hsa-mir-6501, hsa-mir-6502, hsa-mir-6505, hsa-mir-6506, hsa-mir-6508, hsa-mir-6509, hsa-mir-6511a-1, hsa-mir-6511b-2, hsa-mir-6512, hsa-mir-6514, hsa-mir-6515, hsa-mir-6516, hsa-mir-652, hsa-mir-658, hsa-mir-659,
hsa-mir-664a, hsa-mir-664b, hsa-mir-671, hsa-mir-6719, hsa-mir-6723, hsa-mir-6728, hsa-mir-6730, hsa-mir-6733, hsa-mir-6734, hsa-mir-6735, hsa-mir-6736, hsa-mir-6738, hsa-mir-6739, hsa-mir-6740, hsa-mir-6745, hsa-mir-6748, hsa-mir-6749, hsa-mir-6750, hsa-mir-6751, hsa-mir-6755, hsa-mir-6758, hsa-mir-6759, hsa-mir-6761, hsa-mir-6762, hsa-mir-6766,
hsa-mir-6767, hsa-mir-6769a, hsa-mir-6770-1, hsa-mir-6770-3, hsa-mir-6772, hsa-mir-6778, hsa-mir-6779, hsa-mir-6781, hsa-mir-6782, hsa-mir-6783, hsa-mir-6784, hsa-mir-6785, hsa-mir-6786, hsa-mir-6790, hsa-mir-6791, hsa-mir-6793, hsa-mir-6797, hsa-mir-6800, hsa-mir-6801, hsa-mir-6802, hsa-mir-6803, hsa-mir-6804, hsa-mir-6806, hsa-mir-6807, hsa-mir-6810,
hsa-mir-6812, hsa-mir-6816, hsa-mir-6817, hsa-mir-6818, hsa-mir-6822, hsa-mir-6825, hsa-mir-6827, hsa-mir-6831, hsa-mir-6832, hsa-mir-6835, hsa-mir-6837, hsa-mir-6839, hsa-mir-6840, hsa-mir-6843, hsa-mir-6844, hsa-mir-6848, hsa-mir-6849, hsa-mir-6850, hsa-mir-6851, hsa-mir-6852, hsa-mir-6853, hsa-mir-6854, hsa-mir-6855, hsa-mir-6856, hsa-mir-6859-1,
hsa-mir-6859-3, hsa-mir-6861, hsa-mir-6862-1, hsa-mir-6862-2, hsa-mir-6864, hsa-mir-6865, hsa-mir-6866, hsa-mir-6869, hsa-mir-6870, hsa-mir-6871, hsa-mir-6874, hsa-mir-6875, hsa-mir-6876, hsa-mir-6877, hsa-mir-6878, hsa-mir-6879, hsa-mir-6882, hsa-mir-6884, hsa-mir-6885, hsa-mir-6888, hsa-mir-6889, hsa-mir-6892, hsa-mir-6894, hsa-mir-6895, hsa-mir-7-1,
hsa-mir-7106, hsa-mir-7109, hsa-mir-7110, hsa-mir-7111, hsa-mir-7150, hsa-mir-7157, hsa-mir-7161, hsa-mir-744, hsa-mir-761, hsa-mir-762, hsa-mir-765, hsa-mir-766, hsa-mir-7704, hsa-mir-7844, hsa-mir-7847, hsa-mir-7851, hsa-mir-7856, hsa-mir-7974, hsa-mir-7976, hsa-mir-8055, hsa-mir-8064, hsa-mir-8066, hsa-mir-8072, hsa-mir-8073, hsa-mir-8075,
hsa-mir-8085, hsa-mir-8086, hsa-mir-873, hsa-mir-876, hsa-mir-877, hsa-mir-887, hsa-mir-922, hsa-mir-92b, hsa-mir-93, hsa-mir-933, hsa-mir-937, hsa-mir-939, hsa-mir-940, hsa-mir-941-1, hsa-mir-941-2, hsa-mir-941-3, hsa-mir-941-4, hsa-mir-941-5, hsa-mir-942, hsa-mir-943
